GO term: opsin binding
Species: Drosophila melanogaster
Database: Gene Ontology annotations
Description: Binding to an opsin, any of a group of hydrophobic, integral membrane glycoproteins located primarily in the disc membrane of rods or cones, involved in photoreception.
Identifier: GO:0002046
Parent terms: is a protein binding
Aspect: molecular function
Evidence codes: ISS sequence or structural similarity; TAS traceable author statement

Genes annotated directly (2):
- Arr1 (Arrestin 1): enables, ISS PMID:1689056
- Arr2 (Arrestin 2): enables, TAS PMID:10339543
